Organism: Homo sapiens
Source: ChEA3 tissue library, urinary
Content: genes co-expressed with the factor in samples of this tissue

Co-expressed genes (300):
ZNF234, ZNF283, ZNF529, ZNF260, ALG10B, ZNF227, ZNF594, ZNF461, ZNF567, ZNF221, MMS22L, MTX3, DPY19L3, ZNF714, ZSCAN12, RIF1, ZNF45, ZNF780B, CEP57L1, ZNF451, ZNF224, ZNF790, ZNF850, ZNF8, NAA25,
ZNF607, ZNF546, PANK3, FZD3, ZNF678, MPHOSPH9, ZNF207, ZNF543, RLIM, HELLS, SUV39H2, NUP155, CCNT1, ZNF226, UBE3D, ZNF568, ZNF268, ZFP82, GTF2H2, ZNF507, NHLRC2, TASOR2, ZNF570, MCM9, FANCM,
ZNF225, HACE1, MRPS30, ZNF230, ZNF530, EDRF1, ZNF573, OTUD3, TAS2R43, SRSF10, DDX55, DGKE, ZFP14, PTCD3, GEN1, ZNF829, RBM22P4, ZNF772, BRIP1, MTBP, MGA, KLHL15, ZNF724, DCP2, DDX52,
RP11-288K12.1, CEP83, RBM15, FBXO22, LSM11, ZNF711, RP11-673D15.8, FANCD2, ZSCAN23, ZNF566, PTBP2, CPSF2, CCDC150, ZNF780A, KNTC1, BRCA2, ZNF181, XPO1, CEP295, CEP97, RAD1, ANGEL2, ZNF235, ZNF417, AFG2A,
TAS2R46, NUP58, GPR151, GPR63, ESCO2, KRR1, SCO1, SCAI, RP11-63K6.1, ZNF100, SOCS4, DOP1A, TMEM161B, AKAP5, ZNF549, TAS2R15P, MATR3, ZNF569, NEU3, YTHDC2, ZNF8-ERVK3-1, ZYG11A, ZBTB37, G2E3, MAPKAPK5,
SENP6, ZNF776, TAS2R63P, RFX6, USP37, CCDC144BP, TAS2R31, LINC02210, MEIOC, ZRANB3, ZFX, ZNF155, DGCR8, ZFAND4, ZNF605, TAS2R50, FAM204A, CEP78, STXBP4, ZNF551, ZNF544, ZNF121, ICE2, ANAPC5, SMYD4,
THADA, CCP110, NAA16, PTCD2, PHIP, ZNF765, RPGRIP1L, KNL1, REV3L, MTPAP, TAS2R19, RP11-578F21.1, SLC60A2, SMAD5, ALMS1, ZNF420, ZNF329, ZNF620, RP11-210N13.1, PRP4K, ZNF614, SLF1, MDN1, TTC5, AC005307.3,
ATAD5, CCSAP, BMS1P1, ZC3H14, SYDE2, PUS7L, NR2C1, CACNB4, ZNF284, TEFM, RP11-436M15.1, TAS2R30, TAS2R20, S100PBP, TADA2A, TBX18, TEX15, ZNF180, RBM28, NUP42, LONRF2, USP45, MYSM1, CAND1, XPO4,
USP32P2, FAM106A, BMPR1A, ADGRV1, ERI2, WDR33, TAS2R13, AQR, ZNF382, CREBZF, SENP5, NUP43, FLVCR1, NRDE2, TAS2R64P, CTDSPL2, DUTP2, ZNF17, ZDBF2, TUT4, HAUS3, SLC30A10, FERRY3, DIS3L, TTF2,
ZNF264, ARL17B, METTL2A, GK5, PIAS2, SHPRH, GTPBP10, DNAJC24, LIG3, ADAMTS20, WDR12, ZNF286A, ZNF460, FANCB, ZNF483, ZSCAN29, PROX2, ZGRF1, ARL17A, GPATCH2L, CEP43, SREK1, CTC-455F18.3, MCM8, CEP76,
PHLPP2, RPAIN, RBAK, ZNF37BP, N4BP2L2, GTF3C3, SGTB, MRE11, PRPF39, TRMT11, CCDC138, POLQ, ORC2, TUBE1, RPL21P121, RP11-114M5.1, TOR1AIP2, CPLANE1, RP3-472M2.2, NUDT19, LRIG2, ZCCHC8, ZNF557, TAF1D, ZFYVE16,
ZBTB24, ZBTB35, RP11-673D15.9, RAPGEF6, RTTN, CEP152, RP11-1152B5.1, ZNF215, ZNF431, RANBP17, NAPB, ECT2L, SLFNL1, TUBGCP4, RP11-313C15.2, G3BP1, ETNK1, CSPG4P12, LRRC58, NCBP3, LCORL, MED12L, VHL, ZNF587, ZNG1A

Transcription factor: ZFP30 (ZFP30 zinc finger protein)
